Organism: Homo sapiens
Source: Enrichr library DisGeNET
Set type: genes associated with a disease
Resource: https://www.disgenet.org

Genes (9):
BEST1 C1QTNF5 GNAT1 NRG4 RPE RPGR TIMP3 TNF UNC119

Gene set: LATE-ONSET RETINAL DEGENERATION (disorder)
